Organism: Homo sapiens
Source: Human Phenotype Ontology gene annotations

Genes with this phenotype in their diseases (8):
- MADD (MAP kinase activating death domain): neurodevelopmental disorder with dysmorphic facies, impaired speech, and hypotonia (OMIM:619005, 1/9)
- ALG9 (ALG9 alpha-1,2-mannosyltransferase): ALG9-CDG (ORPHA:79328, occasional)
- TEFM (transcription elongation factor, mitochondrial): combined oxidative phosphorylation deficiency 58 (OMIM:620451, 3/7)
- SMG9 (SMG9 nonsense mediated mRNA decay factor): NEURODEVELOPMENTAL DISORDER WITH INTENTION TREMOR, PYRAMIDAL SIGNS, DYSPRAXIA, AND OCULAR ANOMALIES (OMIM:619995, 3/5)
- TSPEAR (thrombospondin type laminin G domain and EAR repeats): ectodermal dysplasia 14, hair/tooth type with or without hypohidrosis (OMIM:618180, 5/5)
- TGDS (TDP-glucose 4,6-dehydratase): Catel-Manzke syndrome (OMIM:616145, 1/5)
- CDK4 (cyclin dependent kinase 4): primary autosomal recessive microcephaly 31 (OMIM:621507, 2/5)
- RHOBTB2 (Rho related BTB domain containing 2): developmental and epileptic encephalopathy, 64 (OMIM:618004, 1/10)

Phenotype: Low insertion of columella
Insertion of the posterior columella below the nasal base.
Identifier: HP:0010763
Synonyms: Columella, low insertion
Parent terms: is a Abnormal columella morphology
